Organism: Sus scrofa
Source: Gene Ontology annotations
Aspect: molecular function
Evidence codes: IBA biological aspect of ancestor; IEA electronic annotation

Genes annotated directly (2):
- MICAL2 (microtubule associated monooxygenase, calponin and LIM domain containing 2): enables, IBA
- MICAL3 (microtubule associated monooxygenase, calponin and LIM domain containing 3): enables, IBA

Genes annotated directly: enables, IEA (6):
- COQ6 (coenzyme Q6, monooxygenase)
- COQ7 (coenzyme Q7, hydroxylase)
- CYP26A1 (cytochrome P450 family 26 subfamily A member 1)
- CYP26B1 (cytochrome P450 family 26 subfamily B member 1)
- FMO3 (flavin containing dimethylaniline monoxygenase 3)
- MICAL1 (microtubule associated monooxygenase, calponin and LIM domain containing 1)

Further genes annotated to more specific terms (15):
LOC100151788, I3LIW4, FMO5, NOS3, FMO2, AKR1D1, NOS1, NOS2, FMO1, AKR1C2, AKR1C3, AKR1C1, KMO, FMO4, CYP2D6

GO term: oxidoreductase activity, acting on paired donors, with incorporation or reduction of molecular oxygen, NAD(P)H as one donor, and incorporation of one atom of oxygen
Catalysis of an oxidation-reduction (redox) reaction in which hydrogen or electrons are transferred from NADH or NADPH and one other donor, and one atom of oxygen is incorporated into one donor.
Identifier: GO:0016709
Parent terms: is a monooxygenase activity; is a oxidoreductase activity, acting on paired donors, with incorporation or reduction of molecular oxygen
Child terms with annotated genes: N,N-dimethylaniline monooxygenase activity (7); kynurenine 3-monooxygenase activity (1); nitric-oxide synthase activity (3); trimethylamine monooxygenase activity (4); ketosteroid monooxygenase activity (4); albendazole monooxygenase activity (1); hypotaurine monooxygenase activity (4); anandamide epoxidase activity (1); F-actin monooxygenase activity (3); 3-demethoxyubiquinone 3-hydroxylase (NADH) activity (1)
